# protein/peptide distribution: abnormal (part 8 of 8)

Organism: Saccharomyces cerevisiae S288C
Source: Saccharomyces Genome Database phenotype annotations

The location(s) where the specified protein is found within the cell.

Genes whose perturbation gives this phenotype, continued:
- UPF3: null, classical genetics, increased accumulation in P-bodies; Nam7p, Dcp1p, Xrn1p, Dhh1p, Pat1p, Lsm1p also show increased acc PMID:16777600; null, classical genetics, no accumulation in P-bodies PMID:16777600
- UPS1: null, classical genetics, assayed after transfer from high to low glucose-containing m, relocation of Mig2p from the nucleus to the mitochondrion is strongly reduced PMID:22353369
- VAC14: null, systematic mutation set, vacuolar staining is absent but delivery to the plasma membrane is normal or enhanced PMID:16330752; null, classical genetics, Atg18p is cytosolic rather than localized to the vacuolar membrane as in wild type PMID:17699591; null, classical genetics, similar results seen for a Fab1p-GFP reporter; Fig4p is cytosolic rather than localized to the vacuo PMID:19037259; 3 more
- VAC7 (Vac7p): null, classical genetics, Atg18p is cytosolic rather than localized to the vacuolar membrane as in wild type PMID:17699591
- VAC8: null, systematic mutation set, vacuolar staining is absent but delivery to the plasma membrane is normal or enhanced PMID:16330752; null, classical genetics, decreased localization to vacuole during mitosis PMID:19218422; null, classical genetics, Lam6p fails to localize to ER-vacuole contact sites PMID:25987606
- VAM10: null, classical genetics PMID:16361226; null, systematic mutation set, vacuolar staining is absent but delivery to the plasma membrane is normal or enhanced PMID:16330752
- VAM3 (SNAP receptor VAM3): null, homozygous diploid, localizes throughout most or all of the bud periphery, and does not concentrate at the bud tip PMID:11452010; null, systematic mutation set, Pdr16-Cherry no longer targeted to lipid droplets (LD) PMID:29187527
- VAM7: null, systematic mutation set, altered distribution of Pma1p, a long-lived asymmetrically retained protein (LARP) that preferential PMID:35216480
- VCX1: null, systematic mutation set, type I mutants display a dot-like intracellular localization in addition to plasma membrane labeling PMID:16330752
- VHR2: null, classical genetics, Tat2 mistargeted to vacuole PMID:31954176
- VID24: null, classical genetics, glucose starved (0.5%) for 3 days followed by glucose readdi, accumulation of fructose-1,6-bisphosphatase in the vacuolar import and degradation (VID) vesicle fra PMID:16874049
- VIK1: null, systematic mutation set, type II mutants exhibit exaggerated vacuolar and reduced plasma membrane labeling PMID:16330752
- VMA10: null, classical genetics, glucose starved (0.5%) for 3 days followed by glucose readdi, accumulation of fructose-1,6-bisphosphatase in the vacuolar import and degradation (VID) vesicle fra PMID:16874049
- VMA11: null, classical genetics, glucose starved (0.5%) for 3 days followed by glucose readdi, accumulation of fructose-1,6-bisphosphatase in the vacuolar import and degradation (VID) vesicle fra PMID:16874049; null, classical genetics, glucose, Rav2-GFP has a cytosolic localization PMID:31941791; null, classical genetics, localization to the vacuole membrane is lost and Rtc5p becomes completely cytosolic PMID:38589611
- VMA13: null, classical genetics, glucose starved (0.5%) for 3 days followed by glucose readdi, accumulation of fructose-1,6-bisphosphatase in the vacuolar import and degradation (VID) vesicle fra PMID:16874049
- VMA16: null, classical genetics, glucose starved (0.5%) for 3 days followed by glucose readdi, accumulation of fructose-1,6-bisphosphatase in the vacuolar import and degradation (VID) vesicle fra PMID:16874049
- VMA3: null, classical genetics, glucose starved (0.5%) for 3 days followed by glucose readdi, accumulation of fructose-1,6-bisphosphatase in the vacuolar import and degradation (VID) vesicle fra PMID:16874049
- VMA4: null, classical genetics, glucose starved (0.5%) for 3 days followed by glucose readdi, accumulation of fructose-1,6-bisphosphatase in the vacuolar import and degradation (VID) vesicle fra PMID:16874049; null, classical genetics, localization to the vacuole membrane is lost and Rtc5p becomes completely cytosolic PMID:38589611
- VMA5: null, classical genetics, glucose starved (0.5%) for 3 days followed by glucose readdi, accumulation of fructose-1,6-bisphosphatase in the vacuolar import and degradation (VID) vesicle fra PMID:16874049; null, classical genetics, localization to the vacuole membrane is lost and Rtc5p becomes completely cytosolic PMID:38589611
- VMA6: null, classical genetics, glucose starved (0.5%) for 3 days followed by glucose readdi, accumulation of fructose-1,6-bisphosphatase in the vacuolar import and degradation (VID) vesicle fra PMID:16874049
- VMA7: null, classical genetics, glucose starved (0.5%) for 3 days followed by glucose readdi, accumulation of fructose-1,6-bisphosphatase in the vacuolar import and degradation (VID) vesicle fra PMID:16874049
- VMA8: null, classical genetics, glucose starved (0.5%) for 3 days followed by glucose readdi, accumulation of fructose-1,6-bisphosphatase in the vacuolar import and degradation (VID) vesicle fra PMID:16874049
- VMS1: null, systematic mutation set, type I mutants display a dot-like intracellular localization in addition to plasma membrane labeling PMID:16330752; null, classical genetics, Cdc48p and Npl4p fail to localize to mitochondria under oxidative stress PMID:21070972
- VPH1: null, classical genetics, glucose starved (0.5%) for 3 days followed by glucose readdi, accumulation of fructose-1,6-bisphosphatase in the vacuolar import and degradation (VID) vesicle fra PMID:16874049; null, classical genetics, localization to the vacuole membrane is lost and Rtc5p becomes completely cytosolic PMID:38589611
- VPS1: null, systematic mutation set, vacuolar staining is absent but delivery to the plasma membrane is normal or enhanced PMID:16330752; null, homozygous diploid, systematic mutation set, CPY is secreted rather than retained in the cell, and this phenotype is suppressed by supplementatio PMID:22384317; null, classical genetics, Snc1p mislocalizes to the vacuolar membrane compared to wt cells where it primarily localizes to the PMID:30087125; 4 more
- VPS13: reduction of function, classical genetics, decreased puncta at mitochondria; decreased at nucleus vacuole junction (NVJ); decreased co-localiza PMID:31943017; reduction of function, classical genetics, decreased at nucleus vacuole junction (NVJ) PMID:31943017; reduction of function, classical genetics, slight decrease in puncta PMID:31943017; 3 more
- VPS15: null, classical genetics, mislocalization of the p2 precursor form of CPY to the cell surface PMID:1988155; null, systematic mutation set, reporter displays dot-like intracellular localization; vacuolar staining is absent; delivery to the  PMID:16330752
- VPS16: null, systematic mutation set, vacuolar staining is absent but delivery to the plasma membrane is normal or enhanced PMID:16330752; null, classical genetics, Ras2p fails to localize to the plasma membrane PMID:16581797
- VPS17: null, systematic mutation set, altered distribution of Pma1p, a long-lived asymmetrically retained protein (LARP) that preferential PMID:35216480
- VPS20: null, classical genetics, missorts vacuolar hydrolases PMID:1493335; null, classical genetics PMID:16361226; null, systematic mutation set, vacuolar staining is absent but delivery to the plasma membrane is normal or enhanced PMID:16330752
- VPS21: null, systematic mutation set, vacuolar staining is absent but delivery to the plasma membrane is normal or enhanced PMID:16330752; null, classical genetics, Mon1p and Ccz1p localize to the cytosol rather than to endosomal dots proximal to the vacuole as obs PMID:20797862; null, classical genetics, Pma1p, a long-lived asymmetrically retained protein (LARP), is symmetrically distributed between mot PMID:35216480; 2 more
- VPS24: null, classical genetics, missorts vacuolar hydrolases PMID:1493335; null, classical genetics PMID:16361226; null, systematic mutation set, vacuolar staining is absent but delivery to the plasma membrane is normal or enhanced PMID:16330752; 1 more
- VPS25: null, classical genetics PMID:16361226
- VPS27: null, classical genetics, Vps10p, a late-Golgi compartment protein is missorted to the class E compartment (late endosome) PMID:7593183; null, classical genetics, endocytosed Ste3p, normally destined for the vacuole, is missorted to the class E compartment (late  PMID:7593183; null, classical genetics, half of newly synthesized CPY is secreted in the unprocessed p2 form, rather than being targeted to  PMID:7593183; 5 more
- VPS28: null, classical genetics PMID:16361226
- VPS29: unspecified, classical genetics, mislocalization of CPY-invertase fusion protein to be secreted rather than targeted to vacuole PMID:3538017; null, systematic mutation set, altered distribution of Pma1p, a long-lived asymmetrically retained protein (LARP) that preferential PMID:35216480
- VPS3: null, systematic mutation set, vacuolar staining is absent but delivery to the plasma membrane is normal or enhanced PMID:16330752; null, homozygous diploid, systematic mutation set, CPY is secreted rather than retained in the cell, and this phenotype is suppressed by supplementatio PMID:22384317; null, systematic mutation set, altered distribution of Pma1p, a long-lived asymmetrically retained protein (LARP) that preferential PMID:35216480; 1 more
- VPS30: null, classical genetics, Atg5p is not localized to the PAS PMID:11689437; null, classical genetics, Atg8p is not localized to the PAS as in wild type PMID:11689437; null, classical genetics, Kex2p is mislocalized to the vacuolar membrane PMID:12244127; 4 more
- VPS33: null, systematic mutation set, vacuolar staining is absent but delivery to the plasma membrane is normal or enhanced PMID:16330752; null, classical genetics, Ras2p fails to localize to the plasma membrane PMID:16581797
- VPS34: null, classical genetics, sorting defect results in secretion of p2CPY precursor PMID:8385367; null, classical genetics, permissive temperature (30°C), greater than 95% secreted as p2 precursor form PMID:2247081; conditional, classical genetics, elevated temperature (37°C), defect in sorting results in secretion of p2CPY PMID:7721937; 9 more
- VPS35: null, classical genetics PMID:22593205; null, systematic mutation set, altered distribution of Pma1p, a long-lived asymmetrically retained protein (LARP) that preferential PMID:35216480; null, classical genetics, Any1p is missorted in the vacuole lumen in the retromer mutant as opposed to wt cells where Any1p re PMID:40047640
- VPS36: null, classical genetics PMID:16361226
- VPS38: null, classical genetics, Kex2p is mislocalized to the vacuolar membrane PMID:12244127; null, classical genetics, Pep1p is mislocalized to the vacuolar membrane PMID:12244127; null, classical genetics, Vps17p is distributed throughout the cytoplasm rather than localized to endosomal membranes PMID:12244127; 2 more
- VPS4: null, systematic mutation set, vacuolar staining is absent but delivery to the plasma membrane is normal or enhanced PMID:16330752; null, classical genetics, increased association with PtdIns[3]P-positive endosomal membrane structures PMID:16505166; null, classical genetics, accumulates in the membrane fraction PMID:16505166; 6 more
- VPS41: null, classical genetics, accumulates in the endosome in addition to the plasma membrane PMID:16330752; null, systematic mutation set, type I mutants display a dot-like intracellular localization in addition to plasma membrane labeling PMID:16330752; null, systematic mutation set, altered distribution of Pma1p, a long-lived asymmetrically retained protein (LARP) that preferential PMID:35216480
- VPS45: null, systematic mutation set, vacuolar staining is absent but delivery to the plasma membrane is normal or enhanced PMID:16330752; null, classical genetics, 5-fold increase in the quantity of Gyp7p positive puncta in the endolysosomal system, located more d PMID:38536036
- VPS5: null, systematic mutation set, vacuolar staining is absent but delivery to the plasma membrane is normal or enhanced PMID:16330752; null, classical genetics, Any1p is missorted in the vacuole lumen in the retromer mutant as opposed to wt cells where Any1p re PMID:40047640
- VPS51: null, classical genetics, localizes to vacuole, and transport vesicles rather than the plasma membrane PMID:12686613; null, classical genetics, relative to wt where Dnf2p localizes to the cell surface, concentrating at the small bud cortex and  PMID:22177957; null, classical genetics, defective nuclear accumulation PMID:23169651
- VPS52: null, classical genetics, localizes to vacuole, and transport vesicles rather than the plasma membrane PMID:12686613; null, homozygous diploid, systematic mutation set PMID:19064668; null, classical genetics, relative to wt where Dnf2p localizes to the cell surface, concentrating at the small bud cortex and  PMID:22177957
- VPS53: null, classical genetics, relative to wt where Dnf2p localizes to the cell surface, concentrating at the small bud cortex and  PMID:22177957
- VPS54: null, homozygous diploid, systematic mutation set PMID:19064668; null, classical genetics, relative to wt where Dnf2p localizes to the cell surface, concentrating at the small bud cortex and  PMID:22177957
- VPS68: null, classical genetics, slight increase in the localization of Cps1p to dot-like structures (0.42 dots/cell vs 0.12 dots/cel PMID:39271159; null, classical genetics, slight increase in the localization of Ste6p to dot-like structures (0.78 dots/cell vs 0.39 dots/cel PMID:39271159
- VPS74: null, classical genetics, mislocalized to a vesicle-like haze PMID:18635803; null, classical genetics, mislocalized to the vacuole lumen PMID:18635803; null, classical genetics, decreased localization to the medial Golgi and increased accumulation in the vacuole lumen PMID:22553352; 2 more
- VPS75: null, classical genetics, normally nuclear Rtt109p partially mislocalized to the cytoplasm; overall amounts also reduced PMID:21463458; unspecified, classical genetics, decreased nuclear to cytoplasmic ratio; overall amounts unaffected PMID:21463458
- VPS8: null, classical genetics PMID:16361226; null, classical genetics, Mon1p and Ccz1p localize to the cytosol rather than to endosomal dots proximal to the vacuole as obs PMID:20797862; null, homozygous diploid, systematic mutation set, CPY is secreted rather than retained in the cell, and this phenotype is suppressed by supplementatio PMID:22384317; 2 more
- VPS9: null, systematic mutation set, vacuolar staining is absent but delivery to the plasma membrane is normal or enhanced PMID:16330752; null, homozygous diploid, systematic mutation set, CPY is secreted rather than retained in the cell, and this phenotype is suppressed by supplementatio PMID:22384317; null, classical genetics, Pma1p, a long-lived asymmetrically retained protein (LARP), is symmetrically distributed between mot PMID:35216480; 2 more
- VRP1: conditional, classical genetics, elevated temperature (37°C), all three PRMs in Vrp1p that are necessary for Hof1p interaction are also necessary for targeting Ho PMID:15941409; null, classical genetics, accumulates in the Golgi in addition to the plasma membrane PMID:16330752; null, systematic mutation set, type I mutants display a dot-like intracellular localization in addition to plasma membrane labeling PMID:16330752; 4 more
- VTA1: null, classical genetics, equally distributed between membrane and soluble fractions PMID:16505166; reduction of function, classical genetics PMID:18194651
- VTC4: null, classical genetics, Pho4p is nuclear in <10% of the cells in high phosphate, compared to 20% in wt cells PMID:27587415
- VTC5: null, systematic mutation set, type I and II mutants display a dot-like intracellular localization, exaggerated vacuolar labeling,  PMID:16330752; null, classical genetics, Pho4p is nuclear in <10% of the cells in high phosphate, compared to 20% in wt cells PMID:27587415; overexpression, classical genetics, Pho4p is nuclear in >90% of the cells in high phosphate, compared to 20% in wt cells, due to constit PMID:27587415
- VTS1: null, systematic mutation set, type I and II mutants display a dot-like intracellular localization, exaggerated vacuolar labeling,  PMID:16330752
- WHI3: null, classical genetics, accumulation at the bud tip is reduced PMID:19440046
- WHI5: null, classical genetics, nitrogen starvation, significant reduction in the formation of Atg13p puncta after nitrogen deprivation PMID:40365021; null, classical genetics, nitrogen starvation, significant reduction in the formation of Atg1p puncta after nitrogen deprivation PMID:40365021; null, classical genetics, nitrogen starvation, significant reduction in the formation of Atg2p and Atg18p puncta after nitrogen deprivation PMID:40365021; 4 more
- WIP1: null, classical genetics, decrease in the quantity kinetochore localized protein PMID:22561346
- WTM1: null, classical genetics, decreased nuclear localization relative to wild type cells PMID:18838542
- YAL066W: null, systematic mutation set, type II mutants exhibit exaggerated vacuolar and reduced plasma membrane labeling PMID:16330752
- YAP1: null, classical genetics, a larger proportion of Sod1p is nuclear than in wild type, likely in response to elevated ROS PMID:24647101; null, classical genetics, increase in spontaneous Rad52p foci formation PMID:27838435
- YAP6: null, systematic mutation set, type I mutants display a dot-like intracellular localization in addition to plasma membrane labeling PMID:16330752
- YBR071W: null, systematic mutation set, type II mutants exhibit exaggerated vacuolar and reduced plasma membrane labeling PMID:16330752
- YCG1: overexpression, classical genetics, increased association of Brn1p with chromatin at centromeres and telomeres but not rDNA PMID:27463097
- YCK3: null, classical genetics, accumulates in punctate structures adjacent to the vacuole PMID:19193765
- YCL001W-A: null, classical genetics, accumulates in the Golgi in addition to the plasma membrane PMID:16330752; null, systematic mutation set, type I mutants display a dot-like intracellular localization in addition to plasma membrane labeling PMID:16330752
- YDJ1 (type I HSP40 co-chaperone YDJ1): null, systematic mutation set, type I and II mutants display a dot-like intracellular localization, exaggerated vacuolar labeling,  PMID:16330752
- YDL118W: null, systematic mutation set, type I mutants display a dot-like intracellular localization in addition to plasma membrane labeling PMID:16330752
- YDL186W: null, classical genetics, sporulation, increased percentage of cells containing Spr1-GFP in ascal cytoplasm PMID:19779569
- YDR157W: null, classical genetics PMID:16361226
- YDR230W: null, systematic mutation set, type I mutants display a dot-like intracellular localization in addition to plasma membrane labeling PMID:16330752
- YDR433W: null, classical genetics PMID:16361226
- YEL1: null, classical genetics, reducedd plasma membrane localization PMID:18397879
- YER119C-A: null, systematic mutation set, type II mutants exhibit exaggerated vacuolar and reduced plasma membrane labeling PMID:16330752
- YGL024W: null, systematic mutation set, type II mutants exhibit exaggerated vacuolar and reduced plasma membrane labeling PMID:16330752
- YHC1 (Yhc1p): conditional, systematic mutation set, elevated temperature (37°C), class I mutant; partial phenotype with some displaying asymmetric localization of Ace2p in telophase PMID:32878900
- YHC3: null, classical genetics PMID:12206772; null, systematic mutation set, type I mutants display a dot-like intracellular localization in addition to plasma membrane labeling PMID:16330752
- YHL017W: null, systematic mutation set, type I mutants display a dot-like intracellular localization in addition to plasma membrane labeling PMID:16330752
- YJL068C: null, systematic mutation set, type I mutants display a dot-like intracellular localization in addition to plasma membrane labeling PMID:16330752
- YJL107C: null, systematic mutation set, type I mutants display a dot-like intracellular localization in addition to plasma membrane labeling PMID:16330752
- YJL175W: null, classical genetics PMID:16361226
- YJR084W: null, classical genetics PMID:12446563
- YKL169C: null, systematic mutation set, type I mutants display a dot-like intracellular localization in addition to plasma membrane labeling PMID:16330752
- YKU80: null, classical genetics, no obvious foci; diffused fluorescence in the entire nucleus PMID:19001125
- YLR171W: null, systematic mutation set, vacuolar staining is absent but delivery to the plasma membrane is normal or enhanced PMID:16330752
- YLR294C: null, systematic mutation set, type I mutants display a dot-like intracellular localization in addition to plasma membrane labeling PMID:16330752
- YLR296W: null, classical genetics, accumulates in the endosome in addition to the plasma membrane PMID:16330752; null, systematic mutation set, type I mutants display a dot-like intracellular localization in addition to plasma membrane labeling PMID:16330752
- YML012C-A: null, systematic mutation set, vacuolar staining is absent but delivery to the plasma membrane is normal or enhanced PMID:16330752
- YMR173W-A: null, systematic mutation set, type I mutants display a dot-like intracellular localization in addition to plasma membrane labeling PMID:16330752
- YMR187C (uncharacterized protein): null, systematic mutation set, type II mutants exhibit exaggerated vacuolar and reduced plasma membrane labeling PMID:16330752
- YND1 (apyrase): null, systematic mutation set, vacuolar staining is absent but delivery to the plasma membrane is normal or enhanced PMID:16330752
- YNL057W: null, systematic mutation set, vacuolar staining is absent but delivery to the plasma membrane is normal or enhanced PMID:16330752
- YNL203C: null, systematic mutation set, type I mutants display a dot-like intracellular localization in addition to plasma membrane labeling PMID:16330752
- YOR318C: null, classical genetics, accumulates in the endosome in addition to the plasma membrane PMID:16330752; null, systematic mutation set, type I and II mutants display a dot-like intracellular localization, exaggerated vacuolar labeling,  PMID:16330752
- YOS9: null, classical genetics, increase in vacuolar form of CPY*-CPY PMID:22298424
- YOX1: overexpression, classical genetics, dramatic loss of Mcm4p nuclear accumulation PMID:17314407
- YPC1 (phytoceramidase): null, classical genetics, accumulates in the Golgi in addition to the plasma membrane PMID:16330752; null, systematic mutation set, type I mutants display a dot-like intracellular localization in addition to plasma membrane labeling PMID:16330752; null, classical genetics PMID:18628907; 2 more
- YPI1: repressible, classical genetics, Glc7p becomes equally distributed between the nucleus and the cytoplasm PMID:18172024; repressible, classical genetics, Sds22p becomes largely excluded from the nucleus PMID:18172024
- YPL073C: null, classical genetics PMID:16361226
- YPL080C (uncharacterized protein): null, systematic mutation set, vacuolar staining is absent but delivery to the plasma membrane is normal or enhanced PMID:16330752
- YPL199C: null, systematic mutation set, type II mutants exhibit exaggerated vacuolar and reduced plasma membrane labeling PMID:16330752
- YPL247C: null, systematic mutation set, type II mutants exhibit exaggerated vacuolar and reduced plasma membrane labeling PMID:16330752
- YPQ1: null, classical genetics PMID:18628907; reduction of function, classical genetics, Ypq1-GFP localizes to vacuole lumen when grown with lysine PMID:33351099
- YPR123C: null, systematic mutation set, type I mutants display a dot-like intracellular localization in addition to plasma membrane labeling PMID:16330752
- YPS1: null, classical genetics, Msb2p is absent from vacuoles PMID:18591427
- YPT1 (Rab family GTPase YPT1): conditional, classical genetics, permissive temperature, decreased co-localization of Cop1p and Sec7p PMID:26906739; overexpression, classical genetics, increased co-localization of Cop1p and Sec7p PMID:26906739; conditional, classical genetics, heat shock (45°C), Upon incubation at 45 °C, the percentage of insoluble protein in the ypt1-G80D strain was significan PMID:30609659
- YPT11: null, classical genetics, late Golgi marker Sec7p is evenly distributed in mother and daughter cells in contrast to wt cells w PMID:18595704; overexpression, classical genetics, Och1p, an early Golgi marker, accumulates in buds (daughter cells) rather than an even distribution  PMID:18595704; overexpression, classical genetics, Ret2p, a Golgi marker, displays polarized accumulation in 80% of buds (daughter cells) rather than a PMID:18595704; 2 more
- YPT31 (Rab family GTPase YPT31): null, homozygous diploid, weaker signal that localizes to a broader patch at the bud tip or the neck PMID:11452010; overexpression, classical genetics, decreased co-localization of Chc1p and Sec7p PMID:26906739
- YPT32: null, classical genetics, increased nuclear localization of Maf1p in the null mutant, as opposed to wt cells where a large qua PMID:37994551
- YPT6: null, classical genetics PMID:21562219; null, classical genetics, relative to wt where Dnf2p localizes to the cell surface, concentrating at the small bud cortex and  PMID:22177957; null, classical genetics, nitrogen starvation | elevated temperature (37°C), anterograde transport of Atg9p from the TGN to the PAS is blocked during heat stress in an atg1 muta PMID:27462928; 1 more
- YPT7: null, classical genetics, accumulates in the endosome in addition to the plasma membrane PMID:16330752; null, systematic mutation set, reporter displays dot-like intracellular localization; vacuolar staining is absent; delivery to the  PMID:16330752; overexpression, classical genetics, increased poportion of Msb3p is localized to the vacuole PMID:22593206; 2 more
- YRB1: conditional, classical genetics, elevated temperature (37°C), class III mutant; strong symmetric localization of Ace2p in anaphase-telophase mother and daughter c PMID:32878900; conditional, systematic mutation set, elevated temperature (37°C), class III mutant; symmetric localization of Ace2p restricted to late mitotic mother and daughter cel PMID:32878900
- YSC84: null, classical genetics, reduction in the quantity of the Ecm25p C-terminal region localizing to actin cortical patches PMID:34010635
- YTM1: conditional, classical genetics, elevated temperature (37°C), increased accumulation in nucleolus rather than cytoplasm PMID:16287855; overexpression, classical genetics, accumulation of Rpl25p in the nucleolus PMID:20542003; overexpression, classical genetics, redistribution of Rea1p, Rix1p, Ipi1p and Ipi3p from the nucleoplasm to the nucleolus PMID:20542003
- YUR1: null, systematic mutation set, type II mutants exhibit exaggerated vacuolar and reduced plasma membrane labeling PMID:16330752
- YVH1: null, classical genetics, accumulates in the nucleus, rather than the cytoplasm, as observed in wildtype cells PMID:19114459; null, classical genetics, L25 (Rpl25p) and L11 (Rpl11p) accumulate in the nucleus suggesting impaired nuclear export of pre-60 PMID:19797079; null, classical genetics, displays nucleolar staining rather than nucleoplasmic and cytoplasmic staining observed in wildtype  PMID:19797079; 4 more
- ZDS1: null, classical genetics, stationary phase, cytoplasm levels are significantly reduced, while nuclear levels are increased PMID:11134339; null, classical genetics, elevated temperature (37°C), decreased cytoplasmic recruitment of Bcy1p in response to heat stress; protein remains predominantly PMID:12704202; overexpression, classical genetics, decreased nuclear localization; enhanced cytoplasmic and vacuolar membrane localization PMID:21536748
- ZDS2: null, classical genetics, elevated temperature (37°C), decreased cytoplasmic recruitment of Bcy1p in response to heat stress; protein remains predominantly PMID:12704202
- ZIP2: null, classical genetics PMID:15066280
- ZWF1: null, systematic mutation set, Pdr16-Cherry no longer targeted to lipid droplets (LD) PMID:29187527; null, classical genetics, synthetic dextrose (SD), increased localization of Yap1p to the nucleus relative to wt where Yap1p is observed in the nucleus PMID:33648021

Further genes annotated to more specific terms (18):
CHD1, CYS3, ECM25, FUS1, LNP1, PIB2, POR1, RHO1, ROD1, SCS22, SHS1, TIP41, URE2, VSB1, YAK1, YEH2, ZNF1, ZUO1

Child terms with annotated genes: protein/peptide distribution: abnormal (dimethyl diselenide) (1); protein/peptide distribution: abnormal (sirolimus) (14); protein/peptide distribution: abnormal (methyl methanesulfonate) (9); protein/peptide distribution: abnormal (1-NM-PP1) (2); protein/peptide distribution: abnormal (latrunculin A) (2); protein/peptide distribution: abnormal (disodium 4,7-diphenyl-1,10-phenanthroline 4',4''-disulfonate) (1); protein/peptide distribution: abnormal (sodium chloride) (6); protein/peptide distribution: abnormal (glucose) (2); protein/peptide distribution: abnormal (Calcofluor White) (2); protein/peptide distribution: abnormal (hydroxyurea) (2); protein/peptide distribution: abnormal (nocodazole) (2); protein/peptide distribution: abnormal (ethanol) (4); protein/peptide distribution: abnormal (L-cysteine) (1); protein/peptide distribution: abnormal (hydrogen peroxide) (1); protein/peptide distribution: abnormal (lysine) (1); protein/peptide distribution: abnormal (leptomycin B) (1); protein/peptide distribution: abnormal (benomyl) (1); protein/peptide distribution: abnormal (phleomycin D1) (2); protein/peptide distribution: abnormal (L-methionine) (1); protein/peptide distribution: abnormal (phleomycin) (1); protein/peptide distribution: abnormal (acetic acid) (1); protein/peptide distribution: abnormal (1-NA-PP1) (1); protein/peptide distribution: abnormal (galactose) (1); protein/peptide distribution: abnormal (CK-666) (1)
